Disease: autosomal dominant nonsyndromic deafness 90
Species: Drosophila melanogaster
Database: Alliance of Genome Resources disease annotations
Description: An autosomal dominant nonsyndromic deafness that has material basis in heterozygous mutation in the MYO3A gene on chromosome 10p12.
Identifier: DOID:0070607
Synonyms: Deafness, autosomal dominant 90; DFNA90; HEARING LOSS, AUTOSOMAL DOMINANT 90
Parent terms: is a autosomal dominant nonsyndromic deafness
Evidence codes: IEA electronic annotation

Associated genes (1):
- ninaC (neither inactivation nor afterpotential C): implicated via orthology, IEA based on MYO3A (Hsa)
